InterPro Predicted Protein Domain Annotations
Organism: Homo sapiens
Source: Harmonizome
Protein domains predicted for gene products based on sequence similarity to known domain signatures

## CC chemokine receptor 1
Genes: CCR1

## Domain of unknown function DUF4509
Genes: TEDC1

## Adenomatous polyposis coli domain
Genes: APC, APC2, SAPCD1, SAPCD2

## Carbonic anhydrase, CA-XII
Genes: CA12

## Anion exchange protein 3
Genes: SLC4A3

## Phosphoenolpyruvate carboxykinase, C-terminal
Genes: PCK1, PCK2

## Dedicator of cytokinesis protein 2
Genes: DOCK2

## Peroxin-3
Genes: PEX3

## Glutamine amidotransferase
Genes: CAD, CPS1, CTPS1, CTPS2, GMPS, PFAS

## Peptidase S54, rhomboid, metazoan
Genes: RHBDL1, RHBDL2, RHBDL3

## Syndecan
Genes: SDC1, SDC2, SDC3, SDC4

## Galactokinase
Genes: GALK1, GALK2

## Protein flightless-1
Genes: FLII

## Protein S100-A9
Genes: S100A9

## Phosphoacetylglucosamine mutase
Genes: PGM3

## Fascin, metazoans
Genes: FSCN1, FSCN2, FSCN3

## Machado-Joseph disease protein MJD
Genes: ATXN3, ATXN3L, JOSD1, JOSD2

## Notch, NOD domain
Genes: NOTCH1, NOTCH2, NOTCH3

## Peptidase M17, leucine aminopeptidase
Genes: LAP3

## Calponin-2
Genes: CNN2

## Cytidine deaminase, homotetrameric
Genes: CDA

## Phosphatidate cytidylyltransferase
Genes: CDS1, CDS2

## Histamine N-methyltransferase
disease cluster belonging to disease group normalvariation (Genetic Association Database)
Genes: HNMT

## Mitochondria-eating protein
Genes: SPATA18

## Protein of unknown function DUF719
Genes: FAM114A1, FAM114A2

## Tryptophan 2,3-dioxygenase
Genes: TDO2

## Pseudokinase tribbles, TRB3
Genes: TRIB3

## Nitroreductase
Genes: IYD

## Alpha-(1, 3)-fucosyltransferase, metazoan
Genes: POFUT3, POFUT4

## Protein phosphatase Slingshot homologue 1
Genes: SSH1

